Set: Phyllodes Tumor
Species: Homo sapiens
Database: Harmonizome dataset DisGeNET Gene-Disease Associations
Description: A benign, borderline, or malignant fibroepithelial neoplasm arising from the breast and rarely the prostate gland. It may recur following resection. The recurrence rates are higher for borderline and malignant phyllodes tumors. In borderline and malignant phyllodes tumors metastases to distant anatomic sites can occur. The incidence of metastases is higher in malignant phyllodes tumors.. A type of connective tissue neoplasm arising from intralobular stroma of the BREAST. It is characterized by the rapid enlargement of an asymmetric firm mobile mass. Histologically, its leaf-like stromal clefts are lined by EPITHELIAL CELLS.|A type of connective tissue neoplasm typically arising from intralobular stroma of the breast. It is characterized by the rapid enlargement of an asymmetric firm mobile mass. Histologically, its leaf-like stromal clefts are lined by EPITHELIAL CELLS. Rare phyllodes tumor of the prostate is also known. (Experimental Factor Ontology, EFO_0000653)
Link: https://www.disgenet.org/browser/0/1/0/C0010701
Set type: disease
Association: gene-disease associations curated from genetic association studies
Measurement: genetic association by data aggregation from genome-wide association and other genetic association studies

Genes (94):
ACTB, AKT1, AR, BRCA1, CA9, CCL18, CCL19, CCL20, CCND1, CD276, CD34, CDK4, CDKN2A, CKAP4, CTNNB1, CXCL12, CXCR4, DCN, DNAJC5, DPT, EGFR, ERBB2, ESR1, ESR2, FASN,
FGFR1, FHIT, FLNA, FOXC2, FOXP3, GEMIN2, HIF1A, HMGA2, HOXB13, IGF1R, IGF2, IL21, IL22, ILK, IMPACT, INPP4B, KIF22, KIT, KMT2D, LOC102724428, MDM2, MED12, MLH1, MMP14, MMP2,
MMP9, MTOR, MYC, NHERF2, NR3C1, NRAS, NTRK1, OBP2A, PDGFRA, PIK3CA, PIK3CB, PIK3CD, PIK3CG, POSTN, PRAME, RARA, RASSF1, RBM15, RCAN1, RCAN2, RPE65, S100A4, SCAF11, SDHA, SDHB,
SETD2, SIK1, SPARC, SSR1, TERT, TNFRSF25, TOX, TP53, TP63, TRAM1, TSC1, TWIST1, UVRAG, VIM, VTCN1, ZBED1, ZEB1, ZEB2, ZNF410
